Organism: Homo sapiens
Source: Harmonizome dataset DisGeNET Gene-Phenotype Associations
Set type: phenotype
Association: gene-phenotype associations curated from genetic association studies
Measurement: genetic association by data aggregation from genome-wide association and other genetic association studies

Genes (123):
- MPRIP (myosin phosphatase Rho interacting protein)
- FADS1 (fatty acid desaturase 1)
- ANXA5 (annexin A5)
- MEST (mesoderm specific transcript)
- MEN1 (menin 1)
- AHR (aryl hydrocarbon receptor)
- PPARD (peroxisome proliferator activated receptor delta)
- ATP7B (ATPase copper transporting beta)
- DYNC1LI2 (dynein cytoplasmic 1 light intermediate chain 2)
- MAP4 (microtubule associated protein 4)
- SPTBN1 (spectrin beta, non-erythrocytic 1)
- STS (steroid sulfatase)
- VPS13D (vacuolar protein sorting 13 homolog D)
- TP53 (tumor protein p53)
- GNB3 (G protein subunit beta 3)
- PALLD (palladin, cytoskeletal associated protein)
- LPGAT1 (lysophosphatidylglycerol acyltransferase 1)
- HTR2C (5-hydroxytryptamine receptor 2C)
- DRD2 (dopamine receptor D2)
- MAPT (microtubule associated protein tau)
- DNAH11 (dynein axonemal heavy chain 11)
- CD36 (CD36 molecule (CD36 blood group))
- CALM1 (calmodulin 1)
- CAV1 (caveolin 1)
- ME1 (malic enzyme 1)
- LBP (lipopolysaccharide binding protein)
- NID1 (nidogen 1)
- OXT (oxytocin/neurophysin I prepropeptide)
- PIK3CA (phosphatidylinositol-4,5-bisphosphate 3-kinase catalytic subunit alpha)
- EZH2 (enhancer of zeste 2 polycomb repressive complex 2 subunit)
- GRB14 (growth factor receptor bound protein 14)
- ASXL2 (ASXL transcriptional regulator 2)
- CSHL1 (chorionic somatomammotropin hormone like 1)
- RAMP2 (receptor activity modifying protein 2)
- SEPSECS (Sep (O-phosphoserine) tRNA:Sec (selenocysteine) tRNA synthase)
- SLU7 (spliceosome associated SLU7)
- HDHD2 (haloacid dehalogenase like hydrolase domain containing 2)
- HYCC2 (hyccin PI4KA lipid kinase complex subunit 2)
- CFH (complement factor H)
- KCNMA1 (potassium calcium-activated channel subfamily M alpha 1)
- LARGE1 (LARGE xylosyl- and glucuronyltransferase 1)
- MMP12 (matrix metallopeptidase 12)
- PRPS1 (phosphoribosyl pyrophosphate synthetase 1)
- RPS28 (ribosomal protein S28)
- FTO (FTO alpha-ketoglutarate dependent dioxygenase)
- FGF1 (fibroblast growth factor 1)
- TSEN2 (tRNA splicing endonuclease subunit 2)
- FADS2 (fatty acid desaturase 2)
- PRKACA (protein kinase cAMP-activated catalytic subunit alpha)
- MYO1B (myosin IB)
- IQGAP1 (IQ motif containing GTPase activating protein 1)
- ZDHHC2 (zDHHC palmitoyltransferase 2)
- PPP3CA (protein phosphatase 3 catalytic subunit alpha)
- SPARC (secreted protein acidic and cysteine rich)
- GDF15 (growth differentiation factor 15)
- SIPA1L1 (signal induced proliferation associated 1 like 1)
- FSTL1 (follistatin like 1)
- FBLN2 (fibulin 2)
- MAPRE1 (microtubule associated protein RP/EB family member 1)
- ANXA2 (annexin A2)
- RYK (receptor like tyrosine kinase)
- STIM2 (stromal interaction molecule 2)
- CNR1 (cannabinoid receptor 1)
- PCYOX1 (prenylcysteine oxidase 1)
- SESTD1 (SEC14 and spectrin domain containing 1)
- APP (amyloid beta precursor protein)
- CAVIN1 (caveolae associated protein 1)
- IPO11 (importin 11)
- VIM (vimentin)
- INSIG2 (insulin induced gene 2)
- SORBS2 (sorbin and SH3 domain containing 2)
- APBB2 (amyloid beta precursor protein binding family B member 2)
- ZFHX3 (zinc finger homeobox 3)
- RFNG (RFNG O-fucosylpeptide 3-beta-N-acetylglucosaminyltransferase)
- UBE2A (ubiquitin conjugating enzyme E2 A)
- POMC (proopiomelanocortin)
- FBXO21 (F-box protein 21)
- CLIC4 (CLIC family member 4)
- GHRL (ghrelin and obestatin prepropeptide)
- SCD (stearoyl-CoA desaturase)
- TNF (tumor necrosis factor)
- ADIPOQ (adiponectin, C1Q and collagen domain containing)
- CTSD (cathepsin D)
- SETBP1 (SET binding protein 1)
- FGGY (FGGY carbohydrate kinase domain containing)
- LEP (leptin)
- PRKD3 (protein kinase D3)
- ABCG1 (ATP binding cassette subfamily G member 1)
- GSN (gelsolin)
- NSD1 (nuclear receptor binding SET domain protein 1)
- COPG2 (coat protein complex I subunit gamma 2)
- BCAT1 (branched chain amino acid transaminase 1)
- GH1 (growth hormone 1)
- OSBPL8 (oxysterol binding protein like 8)
- NDUFB9 (NADH:ubiquinone oxidoreductase subunit B9)
- CFI (complement factor I)
- NEK7 (NIMA related kinase 7)
- TACC2 (transforming acidic coiled-coil containing protein 2)
- AKR1C2 (aldo-keto reductase family 1 member C2)
- ACE (angiotensin I converting enzyme)
- NPR3 (natriuretic peptide receptor 3)
- CYP2D6 (cytochrome P450 family 2 subfamily D member 6 (gene/pseudogene))
- IGFBP5 (insulin like growth factor binding protein 5)
- MYO10 (myosin X)
- ZCCHC7 (zinc finger CCHC-type containing 7)
- PRKN (parkin RBR E3 ubiquitin protein ligase)
- THRA (thyroid hormone receptor alpha)
- FEZ2 (fasciculation and elongation protein zeta 2)
- MMP2 (matrix metallopeptidase 2)
- TPM4 (tropomyosin 4)
- RPL28 (ribosomal protein L28)
- RPS8 (ribosomal protein S8)
- ARHGEF12 (Rho guanine nucleotide exchange factor 12)
- PYCARD (PYD and CARD domain containing)
- KCNMB1 (potassium calcium-activated channel subfamily M regulatory beta subunit 1)
- IDO1 (indoleamine 2,3-dioxygenase 1)
- LEPR (leptin receptor)
- NDC1 (NDC1 transmembrane nucleoporin)
- METRNL (meteorin like, glial cell differentiation regulator)
- SERPINB6 (serpin family B member 6)
- CD46 (CD46 molecule)
- ACADM (acyl-CoA dehydrogenase medium chain)
- ZWILCH (zwilch kinetochore protein)

Gene set: Weight Gain
Link: https://www.disgenet.org/browser/0/1/0/C0043094
